Organism: Homo sapiens
Source: Gene Ontology annotations
Aspect: cellular component
Evidence codes: IBA biological aspect of ancestor; IDA direct assay; IEA electronic annotation; ISS sequence or structural similarity

Genes annotated directly (11):
- NCAPD2 (non-SMC condensin I complex subunit D2): is active in, IBA
- MEIKIN (meiotic kinetochore factor): located in, ISS; IEA
- CENPC (centromere protein C): located in, IDA PMID:11682612; IEA
- NCAPD3 (non-SMC condensin II complex subunit D3): is active in, IBA
- CENPA (centromere protein A): located in, IDA PMID:11682612; IEA
- SYCP2L (synaptonemal complex protein 2 like): is active in, IBA | located in, IDA PMID:26362258; IEA
- AURKB (aurora kinase B): located in, IDA PMID:18195732; IDA PMID:19465021; IEA
- CENPE (centromere protein E): located in, IDA PMID:19465021
- SGO1 (shugoshin 1): located in, IDA PMID:19465021; IEA
- CBX3 (chromobox 3): located in, ISS
- SYCP2 (synaptonemal complex protein 2): is active in, IBA

Genes annotated directly: located in, IEA (8):
- ATRX (ATRX chromatin remodeler)
- CEBPB (CCAAT enhancer binding protein beta)
- SS18L1 (SS18L1 subunit of BAF chromatin remodeling complex)
- NCAPG (non-SMC condensin I complex subunit G)
- CENPB (centromere protein B)
- REC8 (REC8 meiotic cohesin complex component)
- KMT5C (lysine methyltransferase 5C)
- PLK1 (polo like kinase 1)

Further genes annotated to more specific terms (155):
CENPS, CKAP5, CENPO, PLK5, FBXO28, GTF2B, ACTB, CHMP7, NUP37, NUP133, CENPQ, SMARCD2, SKA1, CENPI, SKA3, PSEN2, DYNC1LI2, INCENP, KAT5, SEH1L, SPAG5, ZWINT, DYNLT3, PINX1, CENPL,
CHMP1A, DYNC1LI1, NDE1, NUP85, PPP1R12A, H3-3A, MAD1L1, HNRNPU, H3-5, ANAPC16, CENPW, TEX14, TPR, AHCTF1, CENPF, RANGAP1, KNL1, SPC25, SUMO3, CENPV, SKA2, WAPL, ACTL6A, BIRC5, AURKC,
SPC24, SMARCE1, DYNLL1, NUP107, NEK2, CDC20, SEC13, MEAF6, CHMP4A, HJURP, KIF22, PHF2, H3Y2, CENPN, CENPX, CBX5, SIN3A, SMARCC1, CHMP1B, MTBP, BUB1B, CHAMP1, H3-7, NDC80, MAD2L1,
CHMP2A, CHMP3, DCTN1, CENPK, PBRM1, TP53BP1, BRD7, BUB3, CHMP4C, SMARCA4, ZWILCH, NUP43, CHMP4B, DYNC1I1, DCTN2, BOD1, SPOUT1, KNTC1, CDT1, KIF18A, CLASP2, KAT8, TTK, CENPT, LRWD1,
CCNB1, SGO2, FBXW11, KNSTRN, NSL1, SMARCC2, GPATCH11, ZNF207, CHMP4BP1, XPO1, PAFAH1B1, SMARCB1, PHF10, FIRRM, KIF2C, KAT2B, CENPU, BUB1, CHMP6, HSF1, ORC2, PLK3, CHMP2B, NUP160, DCTN4,
APC, AURKA, CLASP1, H3Y1, DSN1, SUGT1, CHMP5, CLIP1, SMARCD1, NUP98, PMF1, TRAPPC12, MIS12, ACTL6B, CENPH, NUF2, SMC1A, ZW10, CENPP, PLK2, ITGB3BP, NDEL1, CENPM, MTCL1, SPDL1,
PRP4K, ARID2, ZNF276, PSEN1, RASSF2

GO term: condensed chromosome, centromeric region
The region of a condensed chromosome that includes the centromere and associated proteins, including the kinetochore. In monocentric chromosomes, this region corresponds to a single area of the chromosome, whereas in holocentric chromosomes, it is evenly distributed along the chromosome.
Identifier: GO:0000779
Synonyms: condensed chromosome, centric region
Parent terms: is a chromosome, centromeric region; part of condensed chromosome
Child terms with annotated genes: kinetochore (164)
